REST (RE1 silencing transcription factor) (part 2 of 5)
Homo sapiens, TFLink, small- and large-scale evidence

Targets, continued:
CTNNAL1, CTNNB1, CTNNBIP1, CTNNBL1, CTNND1, CTNND2, CTNS, CTPS1, CTPS2, CTR9, CTRC, CTRL, CTSA, CTSB, CTSC, CTSD, CTSF, CTSH, CTSK, CTSL, CTSO, CTSS, CTSV, CTSZ, CTTN,
CTTNBP2, CTTNBP2NL, CTU1, CTU2, CTXN1, CTXN2, CTXN3, CUEDC1, CUEDC2, CUL1, CUL2, CUL3, CUL4A, CUL4B, CUL5, CUL7, CUL9, CUTA, CUTC, CUX1, CUX2, CWC15, CWC22, CWC25, CWC27,
CWF19L1, CWF19L2, CWH43, CX3CL1, CXADR, CXCL1, CXCL12, CXCL16, CXCL17, CXCL2, CXCL3, CXCL5, CXCL8, CXCR1, CXCR3, CXCR4, CXCR5, CXCR6, CXorf38, CXorf58, CXXC1, CXXC4, CXXC5, CYB561, CYB561A3,
CYB561D1, CYB561D2, CYB5A, CYB5B, CYB5D1, CYB5D2, CYB5R1, CYB5R2, CYB5R3, CYB5R4, CYB5R5, CYBA, CYBB, CYBC1, CYBRD1, CYC1, CYCS, CYFIP1, CYFIP2, CYGB, CYLD, CYP17A1, CYP19A1, CYP1A1, CYP1B1,
CYP20A1, CYP24A1, CYP26A1, CYP26B1, CYP27A1, CYP27C1, CYP2A6, CYP2B6, CYP2C18, CYP2C8, CYP2C9, CYP2D6, CYP2E1, CYP2J2, CYP2R1, CYP2S1, CYP39A1, CYP3A4, CYP3A43, CYP3A5, CYP46A1, CYP4A11, CYP4B1, CYP4F11, CYP4F12,
CYP4F2, CYP4F22, CYP4F3, CYP4F8, CYP4V2, CYP4X1, CYP51A1, CYP7A1, CYP7B1, CYP8B1, CYREN, CYRIB, CYS1, CYSLTR2, CYSRT1, CYSTM1, CYTH1, CYTH2, CYTH3, CYTH4, CYTIP, CYYR1, CZIB, D2HGDH, DAAM1,
DAAM2, DAB1, DAB2, DAB2IP, DACH1, DACH2, DACT1, DACT3, DAD1, DAG1, DAGLA, DAGLB, DALRD3, DAND5, DAO, DAP, DAP3, DAPK1, DAPK2, DAPK3, DAPP1, DARS1, DARS2, DAW1, DAXX,
DAZAP1, DAZAP2, DBF4, DBF4B, DBH, DBI, DBN1, DBNDD1, DBNDD2, DBNL, DBP, DBR1, DBT, DBX1, DCAF1, DCAF10, DCAF11, DCAF12, DCAF13, DCAF15, DCAF16, DCAF17, DCAF4, DCAF5, DCAF6,
DCAF7, DCAF8, DCAKD, DCANP1, DCBLD1, DCBLD2, DCC, DCDC2, DCDC2B, DCHS1, DCHS2, DCK, DCLK1, DCLK2, DCLK3, DCLRE1A, DCLRE1B, DCLRE1C, DCP1A, DCP1B, DCP2, DCPH1, DCPS, DCST1, DCSTAMP,
DCTD, DCTN1, DCTN2, DCTN3, DCTN4, DCTN5, DCTN6, DCTPP1, DCUN1D1, DCUN1D2, DCUN1D3, DCUN1D4, DCUN1D5, DCX, DCXR, DDA1, DDAH1, DDAH2, DDB1, DDB2, DDC, DDHD1, DDHD2, DDI2, DDIAS,
DDIT3, DDIT4, DDN, DDO, DDOST, DDR1, DDR2, DDRGK1, DDX1, DDX10, DDX11, DDX17, DDX18, DDX19A, DDX19B, DDX20, DDX21, DDX23, DDX24, DDX25, DDX27, DDX28, DDX31, DDX39A, DDX39B,
DDX3X, DDX3Y, DDX4, DDX41, DDX42, DDX43, DDX46, DDX47, DDX49, DDX5, DDX50, DDX51, DDX52, DDX54, DDX55, DDX56, DDX59, DDX6, DDX60, DDX60L, DEAF1, DECR1, DECR2, DEDD, DEDD2,
DEF6, DEF8, DEFA1, DEFB1, DEFB112, DEFB118, DEFB132, DEGS1, DEGS2, DEK, DELE1, DELEC1, DEMA1, DENND10, DENND11, DENND1A, DENND1B, DENND1C, DENND2A, DENND2B, DENND2C, DENND2D, DENND3, DENND4A, DENND4B,
DENND4C, DENND5A, DENND5B, DENND6A, DENND6B, DENR, DEPDC1, DEPDC1B, DEPDC4, DEPDC5, DEPDC7, DEPP1, DEPTOR, DERA, DERL1, DERL2, DERL3, DERPC, DES, DESI1, DESI2, DET1, DEUP1, DEXI, DFFA,
DFFB, DGAT1, DGAT2, DGCR2, DGCR6L, DGCR8, DGKA, DGKB, DGKD, DGKE, DGKG, DGKH, DGKI, DGKK, DGKQ, DGKZ, DGLUCY, DGUOK, DHCR24, DHCR7, DHDDS, DHDH, DHFR, DHFR2, DHH,
DHODH, DHPS, DHRS1, DHRS11, DHRS12, DHRS13, DHRS2, DHRS3, DHRS4, DHRS4L2, DHRS7, DHRS7B, DHRS9, DHRSX, DHTKD1, DHX15, DHX16, DHX29, DHX30, DHX32, DHX33, DHX34, DHX35, DHX36, DHX37,
DHX38, DHX40, DHX57, DHX58, DHX8, DHX9, DIABLO, DIAPH1, DIAPH2, DIAPH3, DICER1, DIDO1, DIMT1, DIO1, DIO2, DIP2A, DIP2B, DIP2C, DIP2C-AS1, DIPK1A, DIPK1B, DIPK2A, DIRAS1, DIRAS2, DIRAS3,
DIS3, DIS3L, DIS3L2, DISC1, DISP1, DISP2, DISP3, DIXDC1, DKC1, DKFZp434P228, DKK1, DKK2, DKK3, DKKL1, DLAT, DLC1, DLD, DLEU1, DLG1, DLG2, DLG3, DLG4, DLG5, DLGAP1, DLGAP2,
DLGAP3, DLGAP4, DLGAP5, DLK1, DLK2, DLL1, DLL3, DLL4, DLST, DLX1, DLX2, DLX3, DLX4, DLX5, DLX6, DMAC1, DMAC2, DMAC2L, DMAP1, DMBX1, DMC1, DMD, DMGDH, DMKN, DMPK,
DMRTA1, DMRTC2, DMTF1, DMTN, DMWD, DMXL1, DMXL2, DNA2, DNAAF1, DNAAF10, DNAAF11, DNAAF19, DNAAF2, DNAAF3, DNAAF4, DNAAF5, DNAAF6, DNAAF8, DNAAF9, DNAH1, DNAH10, DNAH10OS, DNAH11, DNAH12, DNAH14,
DNAH17, DNAH2, DNAH3, DNAH5, DNAH6, DNAH7, DNAH8, DNAI1, DNAI2, DNAI4, DNAI7, DNAJA1, DNAJA2, DNAJA3, DNAJA4, DNAJB1, DNAJB11, DNAJB12, DNAJB13, DNAJB14, DNAJB2, DNAJB4, DNAJB5, DNAJB6, DNAJB8,
DNAJB9, DNAJC1, DNAJC10, DNAJC11, DNAJC12, DNAJC13, DNAJC14, DNAJC16, DNAJC17, DNAJC18, DNAJC19, DNAJC2, DNAJC21, DNAJC22, DNAJC24, DNAJC25, DNAJC25-GNG10, DNAJC27, DNAJC28, DNAJC3, DNAJC30, DNAJC4, DNAJC5, DNAJC5B, DNAJC6,
DNAJC7, DNAJC8, DNAJC9, DNAL1, DNAL4, DNALI1, DNASE1, DNASE1L1, DNASE1L2, DNASE2, DNASE2B, DNER, DNHD1, DNLZ, DNM1, DNM1L, DNM2, DNM3, DNMBP, DNMT1, DNMT3A, DNMT3B, DNPEP, DNPH1, DNTTIP1,
DNTTIP2, DOC2A, DOC2B, DOCK1, DOCK10, DOCK11, DOCK2, DOCK3, DOCK4, DOCK5, DOCK6, DOCK7, DOCK8, DOCK9, DOHH, DOK1, DOK2, DOK3, DOK4, DOK6, DOK7, DOLK, DOLPP1, DONSON, DOP1A,
DOP1B, DORIP1, DOT1L, DPAGT1, DPCD, DPEP1, DPF1, DPF2, DPF3, DPH1, DPH2, DPH3, DPH5, DPH6, DPH7, DPM1, DPM2, DPM3, DPP10, DPP3, DPP4, DPP6, DPP7, DPP8, DPP9,
DPPA4, DPY19L1, DPY19L2, DPY19L3, DPY19L4, DPY30, DPYD, DPYS, DPYSL2, DPYSL3, DPYSL4, DPYSL5, DQX1, DR1, DRAM1, DRAM2, DRAP1, DRAXIN, DRC1, DRC10, DRC11, DRC11L, DRC12, DRC2, DRC3,
DRC4, DRC5, DRC7, DRC8, DRC9, DRD1, DRD2, DRD3, DRD4, DRG1, DRG2, DRGX, DRICH1, DROSHA, DSC2, DSCAM, DSCAML1, DSCC1, DSCR4, DSCR8, DSE, DSEL, DSG2, DSN1, DSP,
DST, DSTN, DSTYK, DTD1, DTD2, DTHD1, DTL, DTNA, DTNB, DTNBP1, DTWD1, DTWD2, DTX1, DTX3, DTX3L, DTX4, DTYMK, DUOX1, DUOXA2, DUS1L, DUS2, DUS3L, DUS4L, DUSP1, DUSP10,
DUSP11, DUSP12, DUSP13B, DUSP14, DUSP15, DUSP16, DUSP18, DUSP19, DUSP2, DUSP21, DUSP22, DUSP23, DUSP26, DUSP28, DUSP3, DUSP4, DUSP5, DUSP6, DUSP7, DUSP8, DUSP9, DUT, DUXB, DVL1, DVL2,
DVL3, DXO, DYDC1, DYDC2, DYM, DYNC1H1, DYNC1I1, DYNC1I2, DYNC1LI1, DYNC1LI2, DYNC2H1, DYNC2I1, DYNC2I2, DYNC2LI1, DYNLL1, DYNLL2, DYNLRB1, DYNLRB2, DYNLT1, DYNLT2, DYNLT2B, DYNLT3, DYNLT4, DYNLT5, DYRK1A,
DYRK1B, DYRK2, DYRK3, DYRK4, DYSF, DZANK1, DZIP1, DZIP1L, DZIP3, E2F1, E2F2, E2F3, E2F4, E2F5, E2F6, E2F7, E2F8, E4F1, EAF1, EAF2, EAPP, EARS2, EBAG9, EBF1, EBF2,
EBF3, EBF4, EBNA1BP2, EBP, EBPL, ECD, ECE1, ECE2, ECEL1, ECH1, ECHDC1, ECHDC2, ECHDC3, ECHS1, ECI1, ECI2, ECM1, ECM2, ECPAS, ECSCR, ECSIT, ECT2, EDA2R, EDAR, EDARADD,
EDC3, EDC4, EDDM13, EDDM3B, EDEM1, EDEM2, EDEM3, EDF1, EDIL3, EDN1, EDN2, EDNRA, EDRF1, EEA1, EED, EEF1A1, EEF1A2, EEF1AKMT1, EEF1AKMT2, EEF1AKMT3, EEF1AKMT4, EEF1AKMT4-ECE2, EEF1B2, EEF1D, EEF1E1,
EEF1E1-BLOC1S5, EEF1G, EEF2, EEF2K, EEF2KMT, EEFSEC, EEIG1, EEIG2, EEPD1, EFCAB11, EFCAB12, EFCAB13, EFCAB14, EFCAB5, EFCAB6, EFCAB7, EFEMP1, EFEMP2, EFHB, EFHC1, EFHC2, EFHD1, EFHD2, EFL1, EFNA1,
EFNA2, EFNA3, EFNA4, EFNA5, EFNB1, EFNB2, EFNB3, EFR3A, EFR3B, EFS, EFTUD2, EGF, EGFL7, EGFR, EGLN1, EGLN2, EGLN3, EGR1, EGR3, EGR4, EHBP1, EHBP1L1, EHD1, EHD2, EHD3,
EHD4, EHF, EHHADH, EHMT1, EHMT2, EI24, EID1, EID2, EID2B, EID3, EIF1, EIF1AD, EIF1AX, EIF1AY, EIF1B, EIF2A, EIF2AK1, EIF2AK2, EIF2AK3, EIF2AK4, EIF2B1, EIF2B2, EIF2B3, EIF2B4, EIF2B5,
EIF2D, EIF2S1, EIF2S2, EIF2S3, EIF3A, EIF3B, EIF3D, EIF3E, EIF3F, EIF3G, EIF3H, EIF3I, EIF3J, EIF3K, EIF3L, EIF3M, EIF4A1, EIF4A2, EIF4A3, EIF4B, EIF4E, EIF4E1B, EIF4E2, EIF4E3, EIF4EBP1,
EIF4EBP2, EIF4EBP3, EIF4ENIF1, EIF4G1, EIF4G2, EIF4G3, EIF4H, EIF5, EIF5A, EIF5A2, EIF5B, EIF6, EIPR1, ELAC1, ELAC2, ELANE, ELAPOR1, ELAPOR2, ELAVL1, ELAVL2, ELAVL3, ELAVL4, ELF1, ELF2, ELF3,
ELF4, ELFN2, ELK1, ELK3, ELK4, ELL, ELL2, ELL3, ELMO1, ELMO2, ELMO3, ELMOD1, ELMOD2, ELMOD3, ELN, ELOA, ELOA2, ELOA3DP, ELOB, ELOC, ELOF1, ELOVL1, ELOVL2, ELOVL3, ELOVL4,
ELOVL5, ELOVL6, ELOVL7, ELP1, ELP2, ELP3, ELP4, ELP5, ELP6, EMC1, EMC10, EMC2, EMC3, EMC4, EMC6, EMC7, EMC8, EMC9, EMD, EME1, EME2, EMG1, EMID1, EMILIN1, EMILIN2,
EML1, EML2, EML3, EML4, EML5, EML6, EMP1, EMP2, EMP3, EMSY, EMX1, EMX2, EN1, EN2, ENAH, ENAM, ENC1, ENDOD1, ENDOG, ENDOV, ENG, ENGASE, ENHO, ENKD1, ENKUR,
ENO1, ENO2, ENO3, ENO4, ENOPH1, ENOSF1, ENOX1, ENOX2, ENPEP, ENPP1, ENPP2, ENPP3, ENPP4, ENSA, ENTHD1, ENTPD2, ENTPD3, ENTPD4, ENTPD5, ENTPD6, ENTPD7, ENTPD8, ENTR1, ENTREP1, ENTREP2,
ENTREP3, ENY2, EOGT, EOLA1, EOLA2, EP300, EP400, EP400P1, EPAS1, EPB41, EPB41L1, EPB41L2, EPB41L3, EPB41L4A, EPB41L4B, EPB41L5, EPB42, EPC1, EPC2, EPCAM, EPCIP, EPDR1, EPG5, EPHA1, EPHA10,
EPHA2, EPHA3, EPHA4, EPHA5, EPHA6, EPHA7, EPHA8, EPHB1, EPHB2, EPHB3, EPHB4, EPHB6, EPHX1, EPHX2, EPHX3, EPHX4, EPM2A, EPM2AIP1, EPN1, EPN2, EPN3, EPO, EPOP, EPOR, EPPIN,
EPPK1, EPRS1, EPS15, EPS15L1, EPS8, EPS8L1, EPS8L2, EPS8L3, EPSTI1, ERAL1, ERAP1, ERAP2, ERBB2, ERBB3, ERBB4, ERBIN, ERC1, ERC2, ERCC1, ERCC2, ERCC3, ERCC4, ERCC5, ERCC6, ERCC6L,
ERCC6L2, ERCC8, EREG, ERF, ERFE, ERFL, ERG28, ERGIC1, ERGIC2, ERGIC3, ERH, ERI1, ERI2, ERI3, ERICH1, ERICH6, ERICH6B, ERLEC1, ERLIN1, ERLIN2, ERLN, ERMAP, ERMARD, ERMN, ERMP1,
ERN1, ERO1A, ERO1B, ERP27, ERP29, ERP44, ERRFI1, ERV3-1, ERVFRD-1, ERVK3-1, ESAM, ESCO1, ESCO2, ESD, ESF1, ESPL1, ESPN, ESPNL, ESR2, ESRP1, ESRP2, ESRRA, ESRRB, ESRRG, ESS2,
ESYT1, ESYT2, ESYT3, ETAA1, ETF1, ETFA, ETFB, ETFBKMT, ETFDH, ETFRF1, ETHE1, ETNK1, ETNK2, ETNPPL, ETS1, ETS2, ETV1, ETV2, ETV3, ETV4, ETV5, ETV6, ETV7, EVA1A, EVA1B,
EVA1C, EVC, EVC2, EVI2B, EVI5, EVI5L, EVL, EVPL, EWSR1, EXD1, EXD2, EXD3, EXO1, EXO5, EXOC1, EXOC1L, EXOC2, EXOC3, EXOC3L1, EXOC3L2, EXOC3L4, EXOC4, EXOC5, EXOC6, EXOC6B,
EXOC7, EXOC8, EXOG, EXOSC1, EXOSC10, EXOSC2, EXOSC3, EXOSC4, EXOSC5, EXOSC6, EXOSC7, EXOSC8, EXOSC9, EXPH5, EXT1, EXT2, EXTL1, EXTL2, EXTL3, EYA1, EYA3, EYA4, EYS, EZH1, EZH2,
EZR, F10, F11, F11R, F12, F2, F2R, F2RL1, F2RL2, F2RL3, F3, F5, F7, F8, F9, FA2H, FAABTP, FAAH, FAAH2, FAAP100, FAAP20, FAAP24, FABP1, FABP12, FABP3,
FABP5, FABP7, FADD, FADS1, FADS2, FADS3, FAF1, FAF2, FAH, FAHD1, FAHD2A, FAIM, FAIM2, FAM107A, FAM107B, FAM110A, FAM110B, FAM110C, FAM111A, FAM111B, FAM114A1, FAM114A2, FAM117A, FAM117B, FAM120A,
FAM120AOS, FAM120B, FAM120C, FAM124A, FAM124B, FAM131A, FAM131B, FAM131C, FAM133A, FAM133B, FAM135A, FAM135B, FAM13A, FAM13B, FAM13C, FAM149A, FAM149B1, FAM151B, FAM156A, FAM161A, FAM161B, FAM162A, FAM162B, FAM163A, FAM163B,
FAM167A, FAM168A, FAM168B, FAM169A, FAM170B, FAM171A1, FAM171A2, FAM171B, FAM174A, FAM174B, FAM174C, FAM177A1, FAM178B, FAM181B, FAM182B, FAM184A, FAM184B, FAM185A, FAM186A, FAM187A, FAM187B, FAM193A, FAM193B, FAM199X, FAM204A,
FAM20A, FAM20B, FAM20C, FAM216A, FAM217B, FAM218A, FAM219A, FAM219B, FAM220A, FAM221A, FAM221B, FAM222A, FAM222B, FAM227A, FAM227B, FAM228B, FAM229A, FAM229B, FAM234A, FAM234B, FAM237A, FAM240A, FAM241A, FAM241B, FAM24A,
FAM24B, FAM32A, FAM3A, FAM3B, FAM3C, FAM43A, FAM43B, FAM47E, FAM50A, FAM50B, FAM53A, FAM53B, FAM53C, FAM76A, FAM76B, FAM78A, FAM78B, FAM81A, FAM81B, FAM86B1, FAM86C1P, FAM89A, FAM89B, FAM8A1, FAM91A1,
FAM9B, FAN1, FANCA, FANCB, FANCC, FANCD2, FANCD2OS, FANCE, FANCG, FANCI, FANCL, FANCM, FANK1, FAP, FAR1, FAR2, FARP1, FARP2, FARS2, FARSA, FARSB, FAS, FASN, FASTK, FASTKD1,
FASTKD2, FASTKD3, FASTKD4, FASTKD5, FAT1, FAT2, FAT3, FAT4, FATE1, FAU, FAXC, FAXDC2, FBF1, FBH1, FBL, FBLIM1, FBLL1, FBLN1, FBLN2, FBLN7, FBN1, FBN2, FBN3, FBP1, FBRS,
FBRSL1, FBXL12, FBXL13, FBXL14, FBXL15, FBXL16, FBXL17, FBXL18, FBXL19, FBXL2, FBXL20, FBXL3, FBXL4, FBXL5, FBXL6, FBXL7, FBXL8, FBXL9P, FBXO10, FBXO11, FBXO15, FBXO16, FBXO17, FBXO2, FBXO21,
FBXO22, FBXO24, FBXO25, FBXO27, FBXO28, FBXO3, FBXO30, FBXO31, FBXO32, FBXO33, FBXO34, FBXO36, FBXO38, FBXO4, FBXO41, FBXO42, FBXO43, FBXO44, FBXO45, FBXO46, FBXO47, FBXO48, FBXO5, FBXO6, FBXO7,
FBXO8, FBXO9, FBXW11, FBXW2, FBXW4, FBXW5, FBXW7, FBXW8, FBXW9, FCAMR, FCAR, FCER1A, FCER2, FCF1, FCGR2A, FCGR3B, FCGRT, FCHO1, FCHO2, FCHSD1, FCHSD2, FCMR, FCN3, FCRL2, FCRL4,
FCRL5, FCRL6, FCRLA, FCRLB, FCSK, FDCSP, FDFT1, FDPS, FDX1, FDX2, FDXACB1, FDXR, FECH, FEM1A, FEM1B, FEM1C, FEN1, FER, FER1L5, FERD3L, FERMT1, FERMT2, FERMT3, FERRY3, FES,
FETUB, FEV, FEZ1, FEZ2, FFAR3, FFAR4, FGA, FGB, FGD1, FGD2, FGD3, FGD4, FGD6, FGF1, FGF10, FGF11, FGF12, FGF13, FGF14, FGF18, FGF19, FGF2, FGF21, FGF22, FGF3,
FGF5, FGF7, FGF8, FGF9, FGFBP3, FGFR1, FGFR1OP2, FGFR2, FGFR3, FGFR4, FGFRL1, FGG, FGGY, FGL1, FH, FHAD1, FHDC1, FHIP1A, FHIP1B, FHIP2A, FHIP2B, FHL1, FHL2, FHL3, FHOD1,
FHOD3, FIBCD1, FIBP, FICD, FIG4, FIGN, FIGNL1, FILIP1, FILIP1L, FIMP1, FIP1L1, FIRRM, FIS1, FITM1, FITM2, FIZ1, FJX1, FKBP10, FKBP11, FKBP14, FKBP15, FKBP1A, FKBP1B, FKBP2, FKBP3,
FKBP4, FKBP5, FKBP7, FKBP8, FKBP9, FKBPL, FKRP, FKSG59, FKTN, FLAD1, FLCN, FLG2, FLI1, FLII, FLNA, FLNB, FLNC, FLOT1, FLOT2, FLRT1, FLRT2, FLRT3, FLT3, FLT3LG, FLVCR1,
FLVCR2, FLYWCH1, FLYWCH2, FMC1, FMN1, FMN2, FMNL1, FMNL2, FMNL3, FMO3, FMO4, FMO5, FMR1, FN1, FN3K, FN3KRP, FNBP1, FNBP1L, FNBP4, FNDC1, FNDC10, FNDC11, FNDC3A, FNDC3B, FNDC4,
FNDC5, FNDC8, FNDC9, FNIP1, FNIP2, FNTA, FNTB, FOCAD, FOLH1, FOLR2, FOLR3, FOS, FOSB, FOSL1, FOSL2, FOXA1, FOXA2, FOXA3, FOXC1, FOXC2, FOXD1, FOXD2, FOXD3, FOXF1, FOXG1,
FOXH1, FOXI1, FOXI2, FOXI3, FOXJ1, FOXJ2, FOXJ3, FOXK1, FOXK2, FOXL1, FOXL2, FOXL2NB, FOXM1, FOXN2, FOXN3, FOXN4, FOXO1, FOXO3, FOXO4, FOXO6, FOXP1, FOXP2, FOXP4, FOXQ1, FOXRED1,
FOXRED2, FOXS1, FPGS, FPGT, FPR1, FRA10AC1, FRAS1, FRAT1, FRAT2, FREM2, FREM3, FREY1, FRG1, FRK, FRMD1, FRMD3, FRMD4A, FRMD4B, FRMD5, FRMD6, FRMD8, FRMPD2, FRMPD4, FRRS1, FRS2,
FRS3, FRY, FRYL, FRZB, FSAF1, FSBP, FSCN1, FSCN2, FSD1, FSD1L, FSIP1, FSIP2, FST, FSTL1, FSTL3, FSTL4, FSTL5, FTCD, FTCDNL1, FTH1, FTL, FTO, FTSJ1, FTSJ3, FUBP1,
FUBP3, FUCA1, FUCA2, FUNDC1, FUNDC2, FUOM, FURIN, FUS, FUT1, FUT2, FUT4, FUT5, FUT6, FUT7, FUT8, FUT9, FUZ, FXN, FXR1, FXR2, FXYD1, FXYD2, FXYD3, FXYD4, FXYD5,
FXYD6, FXYD7, FYB1, FYB2, FYCO1, FYN, FYRD1, FYTTD1, FZD1, FZD10, FZD2, FZD3, FZD4, FZD5, FZD6, FZD7, FZD8, FZD9, FZR1, G0S2, G2E3, G3BP1, G3BP2, G6PC1, G6PC2,
G6PC3, G6PD, GAA, GAB1, GAB2, GAB3, GABARAP, GABARAPL1, GABARAPL2, GABBR1, GABBR2, GABPA, GABPB1, GABPB2, GABRA1, GABRA3, GABRA5, GABRA6, GABRB2, GABRB3, GABRD, GABRE, GABRG1, GABRG2, GABRG3,
GABRQ, GABRR1, GAD1, GAD2, GADD45A, GADD45B, GADD45G, GADD45GIP1, GADL1, GAK, GAL, GAL3ST1, GAL3ST2, GAL3ST3, GAL3ST4, GALC, GALE, GALK1, GALK2, GALM, GALNS, GALNT1, GALNT10, GALNT11, GALNT12,
GALNT13, GALNT14, GALNT15, GALNT17, GALNT18, GALNT2, GALNT3, GALNT4, GALNT5, GALNT6, GALNT7, GALNT9, GALNTL5, GALNTL6, GALR1, GALR2, GALT, GAMT, GAN, GANAB, GANC, GAP43, GAPDH, GAPDHS, GAPVD1,
GAR1, GAREM1, GAREM2, GARIN1B, GARIN2, GARIN3, GARIN5A, GARIN5B, GARNL3, GARRE1, GARS1, GART, GAS1, GAS2, GAS2L1, GAS2L3, GAS6, GAS7, GASK1B, GAST, GATA1, GATA2, GATA3, GATA4, GATA5,
GATA6, GATAD1, GATAD2A, GATAD2B, GATB, GATC, GATD1, GATD3B, GATM, GBA1, GBA2, GBE1, GBF1, GBGT1, GBP1, GBP2, GBP7, GBX1, GBX2, GC, GCA, GCAT, GCC1, GCC2, GCDH,
GCFC2, GCG, GCGR, GCH1, GCHFR, GCK, GCKR, GCLC, GCLM, GCM2, GCN1, GCNA, GCNT2, GCNT3, GCSAM, GCSH, GDA, GDAP1, GDAP1L1, GDAP2, GDE1, GDF1, GDF11, GDF15, GDF2,
GDF3, GDF5, GDF6, GDF7, GDF9, GDI1, GDI2, GDNF, GDPD1, GDPD3, GDPD4, GDPD5, GDPGP1, GEM, GEMIN2, GEMIN4, GEMIN5, GEMIN6, GEMIN7, GEMIN8, GEN1, GET1, GET3, GET4, GFAP,
GFER, GFI1, GFI1B, GFM1, GFM2, GFOD1, GFOD2, GFPT1, GFPT2, GFRA1, GFRA2, GFRA3, GFUS, GFY, GGA1, GGA2, GGA3, GGACT, GGCT, GGCX, GGH, GGN, GGNBP2, GGPS1, GGT1,
GGT6, GGT7, GGTLC2, GH1, GHDC, GHITM, GHR, GHRH, GHRHR, GHRL, GHSR, GID4, GID8, GIGYF1, GIGYF2, GIMAP1, GIMAP1-GIMAP5, GIMAP2, GIMAP4, GIMAP5, GIMAP6, GIMAP8, GIMD1, GIN1, GINM1,
GINS1, GINS2, GINS3, GINS4, GIP, GIPC1, GIPC2, GIPC3, GIPR, GIT1, GIT2, GJA1, GJA10, GJA3, GJB1, GJB3, GJB4, GJB6, GJC1, GJC2, GJC3, GJD2, GJD3, GJD4, GK,
GK5, GKN2, GLA, GLB1, GLB1L, GLB1L2, GLCCI1, GLCE, GLDC, GLE1, GLG1, GLI1, GLI2, GLI3, GLI4, GLIPR1, GLIPR1L1, GLIPR1L2, GLIPR2, GLIS1, GLIS2, GLIS3, GLMN, GLMP, GLO1,
GLOD4, GLOD5, GLP1R, GLP2R, GLRA1, GLRA2, GLRA3, GLRB, GLRX, GLRX2, GLRX3, GLRX5, GLS, GLS2, GLT1D1, GLT8D1, GLT8D2, GLTP, GLTPD2, GLUD1, GLUD2, GLUL, GLYAT, GLYATL1, GLYATL2,
GLYCTK, GLYR1, GM2A, GMCL1, GMDS, GMEB1, GMEB2, GMFB, GMFG, GMIP, GMNC, GMNN, GMPPA, GMPPB, GMPR, GMPR2, GMPS, GNA11, GNA12, GNA13, GNAI1, GNAI2, GNAI3, GNAL, GNAO1,
GNAQ, GNAS, GNAT1, GNAT2, GNAZ, GNB1, GNB1L, GNB2, GNB3, GNB4, GNB5, GNE, GNG10, GNG11, GNG12, GNG13, GNG2, GNG3, GNG4, GNG5, GNG7, GNG8, GNGT2, GNL1, GNL2,
GNL3, GNL3L, GNMT, GNPAT, GNPDA1, GNPDA2, GNPNAT1, GNPTAB, GNPTG, GNRH1, GNS, GOLGA1, GOLGA2, GOLGA3, GOLGA4, GOLGA5, GOLGA7, GOLGA7B, GOLGA8A, GOLGA8B, GOLGB1, GOLIM4, GOLM1, GOLM2, GOLPH3,
GOLPH3L, GOLT1A, GOLT1B, GON4L, GON7, GOPC, GORAB, GORASP1, GORASP2, GOSR1, GOSR2, GOT1, GOT1L1, GOT2, GP1BB, GP6, GPA33, GPAA1, GPALPP1, GPAM, GPANK1, GPAT3, GPAT4, GPATCH1, GPATCH11,
GPATCH2, GPATCH2L, GPATCH3, GPATCH4, GPATCH8, GPBAR1, GPBP1, GPBP1L1, GPC1, GPC2, GPC3, GPC4, GPC5, GPC6, GPCPD1, GPD1, GPD1L, GPD2, GPER1, GPHA2, GPHN, GPHRA, GPHRB, GPI, GPIHBP1,
GPKOW, GPLD1, GPM6A, GPM6B, GPN1, GPN2, GPN3, GPNMB, GPR101, GPR107, GPR108, GPR132, GPR135, GPR137, GPR137B, GPR137C, GPR139, GPR141, GPR143, GPR146, GPR148, GPR149, GPR153, GPR155, GPR156,
GPR157, GPR158, GPR160, GPR161, GPR162, GPR17, GPR171, GPR173, GPR176, GPR18, GPR180, GPR183, GPR19, GPR20, GPR21, GPR22, GPR26, GPR27, GPR3, GPR35, GPR37, GPR37L1, GPR39, GPR4, GPR42,
GPR45, GPR52, GPR55, GPR6, GPR61, GPR62, GPR63, GPR68, GPR78, GPR85, GPR88, GPRASP2, GPRASP3, GPRC5A, GPRC5B, GPRC5C, GPRIN1, GPRIN2, GPRIN3, GPS1, GPS2, GPSM1, GPSM2, GPSM3, GPT,
GPT2, GPX1, GPX2, GPX3, GPX4, GPX5, GPX7, GPX8, GRAMD1A, GRAMD1B, GRAMD1C, GRAMD2A, GRAMD2B, GRAMD4, GRAP2, GRB10, GRB14, GRB2, GRB7, GREB1, GREB1L, GREM1, GREM2, GRHL1, GRHL2,
GRHL3, GRHPR, GRIA1, GRIA2, GRIA3, GRIA4, GRID2, GRIFIN, GRIK2, GRIK3, GRIK4, GRIK5, GRIN1, GRIN2A, GRIN2B, GRIN2C, GRIN2D, GRIN3A, GRIN3B, GRINA, GRIP1, GRIP2, GRIPAP1, GRK1, GRK2,
GRK3, GRK4, GRK5, GRK6, GRM1, GRM2, GRM3, GRM4, GRM7, GRM8, GRN, GRPEL1, GRPEL2, GRPR, GRSF1, GRTP1, GRWD1, GRXCR2, GSAP, GSDMA, GSDMC, GSDMD, GSDME, GSE1, GSK3A,
GSK3B, GSKIP, GSN, GSPT1, GSPT2, GSR, GSS, GSTA4, GSTCD, GSTK1, GSTM1, GSTM2, GSTM3, GSTM4, GSTO1, GSTO2, GSTP1, GSTZ1, GSX1, GTF2A1, GTF2A1L, GTF2A2, GTF2B, GTF2E1, GTF2E2,
GTF2F1, GTF2F2, GTF2H1, GTF2H2C, GTF2H3, GTF2H4, GTF2H5, GTF2I, GTF2IRD1, GTF2IRD2B, GTF3A, GTF3C1, GTF3C2, GTF3C3, GTF3C4, GTF3C5, GTF3C6, GTPBP1, GTPBP10, GTPBP2, GTPBP3, GTPBP4, GTPBP6, GTPBP8, GTSE1,
GTSF1, GTSF1L, GUCA2A, GUCA2B, GUCD1, GUCY1A1, GUCY1A2, GUCY1B1, GUF1, GUK1, GULP1, GUSB, GVQW3, GXYLT1, GXYLT2, GYG1, GYG2, GYPA, GYPB, GYPC, GYPE, GYS1, GYS2, GZF1, GZMA,
GZMB, GZMM, H1-0, H1-1, H1-10, H1-2, H1-3, H1-4, H1-5, H2AC11, H2AC12, H2AC14, H2AC18, H2AC20, H2AC21, H2AC25, H2AC4, H2AC6, H2AC7, H2AJ, H2AX, H2AZ1, H2AZ2, H2BC11, H2BC12,
H2BC13, H2BC14, H2BC15, H2BC17, H2BC18, H2BC21, H2BC26, H2BC3, H2BC4, H2BC5, H2BC9, H2BK1, H3-3A, H3C1, H3C15, H4C1, H6PD, HAAO, HABP2, HABP4, HACD1, HACD2, HACD3, HACD4, HACE1,
HACL1, HACL2, HADH, HADHA, HADHB, HAGH, HAGHL, HAL, HAMP, HAND1, HAND2, HAO1, HAO2, HAP1, HAPLN1, HAPLN2, HAPLN3, HAPSTR1, HARBI1, HARS1, HARS2, HAS2, HAS3, HASPIN, HAT1,
HAUS1, HAUS2, HAUS3, HAUS4, HAUS5, HAUS6, HAUS7, HAUS8, HAVCR1, HAVCR2, HAX1, HBA1, HBB, HBE1, HBEGF, HBG2, HBP1, HBQ1, HBS1L, HCAR1, HCCS, HCFC1, HCFC1R1, HCFC2, HCLS1,
HCN1, HCN2, HCN3, HCN4, HCRTR1, HCRTR2, HCST, HDAC1, HDAC10, HDAC11, HDAC2, HDAC3, HDAC4, HDAC5, HDAC6, HDAC7, HDAC8, HDAC9, HDC, HDDC2, HDDC3, HDGF, HDGFL2, HDGFL3, HDHD2,
HDHD3, HDHD5, HDIP1, HDLBP, HEATR1, HEATR3, HEATR5A, HEATR5B, HEATR6, HEBP1, HEBP2, HECA, HECTD1, HECTD2, HECTD3, HECTD4, HECW1, HECW2, HEG1, HELB, HELLS, HELQ, HELZ, HELZ2, HEMGN,
HEMK1, HEMK2, HENMT1, HEPACAM2, HEPH, HERC1, HERC3, HERC4, HERC5, HERC6, HERPUD1, HERPUD2, HES1, HES2, HES3, HES4, HES5, HES6, HES7, HESX1, HEXA, HEXB, HEXD, HEXIM1, HEXIM2,
HEY1, HEY2, HEYL, HFE, HFM1, HGD, HGF, HGFAC, HGH1, HGS, HGSNAT, HHAT, HHATL, HHEX, HHIP, HHLA1, HIBADH, HIBCH, HIC1, HID1, HIF1A, HIF1AN, HIF3A, HIGD1A, HIGD1B,
HIGD1C, HIGD2A, HIGD2B, HIKESHI, HILPDA, HINFP, HINT1, HINT2, HINT3, HIP1, HIP1R, HIPK1, HIPK2, HIPK3, HIRA, HIRIP3, HIVEP1, HIVEP2, HIVEP3, HJURP, HJV, HK1, HK2, HK3, HKDC1,
HLA-A, HLA-B, HLA-C, HLA-DMA, HLA-DMB, HLA-DPA1, HLA-DPB1, HLA-DQA1, HLA-DRA, HLA-DRB1, HLA-F, HLCS, HLF, HLTF, HLX, HM13, HMBOX1, HMBS, HMCES, HMCN1, HMCN2, HMG20A, HMG20B, HMGA1, HMGA2,
HMGB1, HMGB2, HMGB3, HMGCL, HMGCLL1, HMGCR, HMGCS1, HMGCS2, HMGN1, HMGN2, HMGN3, HMGN4, HMGN5, HMGXB3, HMGXB4, HMMR, HMOX1, HMOX2, HMSD, HMX2, HMX3, HNF1A, HNF1B, HNF4A, HNF4G,
HNMT, HNRNPA0, HNRNPA1, HNRNPA2B1, HNRNPA3, HNRNPAB, HNRNPC, HNRNPD, HNRNPDL, HNRNPF, HNRNPH1, HNRNPH2, HNRNPH3, HNRNPK, HNRNPL, HNRNPLL, HNRNPM, HNRNPR, HNRNPU, HNRNPUL1, HNRNPUL2, HNRNPUL2-BSCL2, HOATZ, HOGA1, HOMER1,
HOMER2, HOMER3, HOMEZ, HOOK1, HOOK2, HOOK3, HORMAD1, HOXA1, HOXA10, HOXA13, HOXA3, HOXA4, HOXA5, HOXA6, HOXA7, HOXB2, HOXB3, HOXB4, HOXB5, HOXB6, HOXB7, HOXB8, HOXB9, HOXC10, HOXC12,
HOXC13, HOXC4, HOXC5, HOXC6, HOXC8, HOXC9, HOXD1, HOXD10, HOXD11, HOXD12, HOXD3, HOXD8, HOXD9, HP, HP1BP3, HPCA, HPCAL1, HPCAL4, HPD, HPDL, HPF1, HPGD, HPN, HPR, HPRT1,
HPS1, HPS3, HPS4, HPS5, HPS6, HPSE, HPX, HR, HRAS, HRC, HRCT1, HRG, HRH1, HRH2, HRH3, HRK, HROB, HS1BP3, HS2ST1, HS3ST1, HS3ST2, HS3ST3A1, HS3ST3B1, HS3ST4, HS3ST5,
HS3ST6, HS6ST1, HSBP1, HSBP1L1, HSCB, HSD11B1, HSD11B1L, HSD11B2, HSD17B1, HSD17B10, HSD17B11, HSD17B12, HSD17B13, HSD17B14, HSD17B2, HSD17B4, HSD17B6, HSD17B7, HSD17B8, HSD3B7, HSDL1, HSDL2, HSF1, HSF2, HSF2BP,
HSF4, HSH2D, HSP90AA1, HSP90AB1, HSP90B1, HSPA12A, HSPA13, HSPA14, HSPA1A, HSPA1B, HSPA1L, HSPA2, HSPA4, HSPA4L, HSPA5, HSPA6, HSPA8, HSPA9, HSPB1, HSPB2, HSPB2-C11orf52, HSPB3, HSPB6, HSPB7, HSPB8,
HSPB9, HSPBAP1, HSPBP1, HSPD1, HSPE1, HSPE1-MOB4, HSPG2, HSPH1, HTATIP2, HTATSF1, HTD2, HTR1A, HTR1B, HTR1D, HTR1E, HTR2B, HTR2C, HTR3A, HTR3E, HTR4, HTR5A, HTR6, HTR7, HTRA1, HTRA2,
HTT, HUNK, HUS1, HUS1B, HUWE1, HVCN1, HYAL1, HYAL2, HYAL3, HYCC1, HYCC2, HYDIN, HYI, HYKK, HYLS1, HYOU1, HYPK, IAH1, IARS1, IARS2, IBA57, IBTK, ICA1, ICA1L, ICAM1,
ICAM2, ICAM3, ICAM4, ICAM5, ICE1, ICE2, ICMT, ID1, ID2, ID3, ID4, IDE, IDH1, IDH2, IDH3A, IDH3B, IDH3G, IDI1, IDNK, IDS, IDUA, IER2, IER3, IER3IP1, IER5,
IER5L, IFFO1, IFFO2, IFI16, IFI27L1, IFI27L2, IFI30, IFI35, IFI44, IFI6, IFIH1, IFIT1, IFIT1B, IFIT2, IFIT5, IFITM1, IFITM10, IFITM2, IFITM3, IFITM5, IFNAR1, IFNAR2, IFNGR1, IFNGR2, IFNLR1,
IFRD1, IFRD2, IFT122, IFT140, IFT172, IFT20, IFT22, IFT25, IFT27, IFT38, IFT43, IFT46, IFT52, IFT54, IFT56, IFT57, IFT70A, IFT70B, IFT74, IFT80, IFT81, IFT88, IFTAP, IGBP1, IGDCC3,
IGDCC4, IGF1, IGF1R, IGF2, IGF2BP1, IGF2BP2, IGF2BP3, IGF2R, IGFBP1, IGFBP3, IGFBP4, IGFBP5, IGFBP6, IGFBP7, IGFBPL1, IGFL1, IGFL2, IGFL4, IGFLR1, IGFN1, IGHA1, IGHA2, IGHD6-13, IGHE, IGHJ1,
IGHJ2, IGHJ5, IGHJ6, IGHM, IGHMBP2, IGHV1-3, IGHV2-5, IGHV3-21, IGHV3-35, IGHV6-1, IGKV2D-40, IGKV3-7, IGKV6D-41, IGLC1, IGLC2, IGLJ1, IGLJ5, IGLON5, IGLV1-36, IGLV1-40, IGLV1-47, IGLV1-51, IGLV11-55, IGLV2-14, IGLV2-18,
IGLV2-33, IGLV3-10, IGLV3-12, IGLV3-16, IGLV3-19, IGLV3-21, IGLV3-32, IGLV4-69, IGLV5-52, IGLV6-57, IGLV7-43, IGLV7-46, IGLV9-49, IGSF10, IGSF11, IGSF22, IGSF23, IGSF3, IGSF8, IGSF9, IGSF9B, IHH, IK, IKBIP, IKBKB,
IKBKE, IKBKG, IKZF1, IKZF2, IKZF3, IKZF4, IKZF5, IL10, IL10RA, IL10RB, IL11, IL11RA, IL12A, IL12B, IL12RB1, IL13, IL13RA1, IL15, IL15RA, IL16, IL17B, IL17C, IL17D, IL17F, IL17RA,
IL17RB, IL17RC, IL17RD, IL17RE, IL17REL, IL18, IL18BP, IL18R1, IL19, IL1R1, IL1RAP, IL1RN, IL20, IL20RA, IL21R, IL22RA2, IL23A, IL23R, IL24, IL27, IL27RA, IL2RB, IL2RG, IL32, IL34,
IL36R, IL37, IL3RA, IL40, IL4I1, IL4R, IL5, IL5RA, IL6, IL6R, IL6ST, IL7, IL9, IL9R, ILDR2, ILF2, ILF3, ILK, ILKAP, ILRUN, IMMP1L, IMMP2L, IMMT, IMP3, IMP4,
IMPA1, IMPA2, IMPACT, IMPDH1, IMPDH2, IMPG1, INA, INAFM1, INAFM2, INAVA, INCA1, INCENP, INF2, ING1, ING2, ING3, ING4, ING5, INHA, INHBA, INHBB, INHBC, INHBE, INIP, INKA1,
INKA2, INO80, INO80B, INO80B-WBP1, INO80C, INO80D, INO80E, INPP1, INPP4A, INPP5A, INPP5B, INPP5D, INPP5E, INPP5F, INPP5K, INPPL1, INS, INS-IGF2, INSIG1, INSIG2, INSL4, INSL6, INSM1, INSM2, INSR,
INSRR, INSYN2A, INSYN2B, INTS1, INTS10, INTS11, INTS12, INTS13, INTS14, INTS15, INTS2, INTS3, INTS4, INTS5, INTS6, INTS6L, INTS7, INTS8, INTS9, INTU, INVS, IP6K1, IP6K2, IPCEF1, IPMK,
IPO11, IPO13, IPO4, IPO5, IPO7, IPO8, IPO9, IPPK, IQANK1, IQCB1, IQCC, IQCE, IQCH, IQCK, IQCM, IQCN, IQGAP1, IQGAP2, IQGAP3, IQSEC1, IQSEC2, IQSEC3, IQUB, IRAG1, IRAG2
